# abnormal thymus cell ratio

Organism: Mus musculus (genes given as human orthologs)
Source: Harmonizome dataset MPO Gene-Phenotype Associations
Set type: phenotype
Association: gene-phenotype associations from phenotyping studies of knockout mice
Measurement: association by various assays depending on phenotype

deviation from the standard ratios of thymocyte subpopulations compared to control samples (Mammalian Phenotype Ontology, MP_0008827)

Genes (14):
- ZAP70 (zeta chain of T cell receptor associated protein kinase 70)
- JARID2 (jumonji and AT-rich interaction domain containing 2)
- NCAPH2 (non-SMC condensin II complex subunit H2)
- IRF1 (interferon regulatory factor 1)
- CBL (Cbl proto-oncogene)
- RASSF5 (Ras association domain family member 5)
- NFKB2 (nuclear factor kappa B subunit 2)
- FASLG (Fas ligand)
- PFDN1 (prefoldin subunit 1)
- JAK3 (Janus kinase 3)
- LAT (linker for activation of T cells)
- IL15 (interleukin 15)
- ITK (IL2 inducible T cell kinase)
- CBFB (core-binding factor subunit beta)

Link: http://www.informatics.jax.org/searches/Phat.cgi?id=MP:0008827
